Organism: Caenorhabditis elegans
Source: Alliance of Genome Resources disease annotations
Evidence codes: IEA electronic annotation

Associated genes (1):
- eya-1 (Protein phosphatase eya-1): implicated via orthology, IEA based on EYA4 (Hsa)

Disease: dilated cardiomyopathy 1J
A dilated cardiomyopathy that has material basis in mutation in the EYA4 gene on chromosome 6q23.2.
Identifier: DOID:0110440
Synonyms: CMD1J; dilated cardiomyopathy with sensorineural hearing loss, autosomal dominant; neurosensory deafness with dilated cardiomyopathy; neurosensory hearing loss with dilated cardiomyopathy; sensorineural deafness with dilated cardiomyopathy; sensorineural hearing loss with dilated cardiomyopathy
Parent terms: is a monogenic disease; is a sensorineural hearing loss; is a dilated cardiomyopathy
